Gene list: Corpus_amylaceum
Species: Homo sapiens
Database: Enrichr library Jensen TISSUES
Set type: genes or proteins expressed in a tissue or cell type
Resource: http://tissues.jensenlab.org/

Genes (9):
AADAT, CDC34, EPM2A, GBE1, KYAT1, KYAT3, NHLRC1, PDIA5, S100A5
